Organism: Escherichia coli K-12
Source: Gene Ontology annotations
Aspect: molecular function
Evidence codes: EXP inferred from experiment; IBA biological aspect of ancestor; IDA direct assay; IEA electronic annotation

Genes annotated directly (2):
- menI: enables, IDA PMID:23564174; EXP PMID:24992697; IEA; IBA
- entH: enables, IBA

GO term: 1,4-dihydroxy-2-naphthoyl-CoA thioesterase activity
Catalysis of the reaction 1,4-dihydroxy-2-naphthoyl-CoA + H2O = 1,4-dihydroxy-2-naphthoate + CoA + H+.
Identifier: GO:0061522
Parent terms: is a acyl-CoA hydrolase activity
